Embryonic Stem Cell Differentiation
Homo sapiens, miEAA, TAM Function precursor

microRNAs (31):
- hsa-mir-103a-1
- hsa-mir-103a-2
- hsa-mir-103b-1
- hsa-mir-103b-2
- hsa-mir-105-1
- hsa-mir-105-2
- hsa-mir-130b
- hsa-mir-200c
- hsa-mir-204
- hsa-mir-21
- hsa-mir-223
- hsa-mir-24-1
- hsa-mir-24-2
- hsa-mir-25
- hsa-mir-27a
- hsa-mir-302a
- hsa-mir-302b
- hsa-mir-302c
- hsa-mir-302d
- hsa-mir-302e
- hsa-mir-302f
- hsa-mir-367
- hsa-mir-371a
- hsa-mir-371b
- hsa-mir-372
- hsa-mir-373
- hsa-mir-9-1
- hsa-mir-9-2
- hsa-mir-9-3
- hsa-mir-92a-1
- hsa-mir-92a-2
